Structure: lingual swelling epithelium
Species: Mus musculus
Database: Alliance of Genome Resources curated wild-type expression
Identifier: EMAPA:32775
Parent terms: is a tongue epithelium; part of lingual swelling
Child terms with annotated genes: median lingual swelling epithelium (6); lateral lingual swelling epithelium (7)
Aspect: anatomical structure

Genes expressed here (2):
- Ptch1 (patched 1): (TS20, RNA in situ) PMID:10096602
- Shh (sonic hedgehog signaling molecule): (TS20, RNA in situ) PMID:10096602

Further genes annotated to more specific terms (6):
Bmp4 Bmp2 Six4 Fgf8 Tnfrsf19 Pax9
